DGIdb Drug Targets 2026
Organism: Homo sapiens
Source: Harmonizome
Sets of proteins targeted by drugs by data aggregation

CCL18 (DELAFLOXACIN MEGLUMINE)
EGFR (JBJ-09-063)
SSTR1 (CH 275)
SERPINE1 (THR-18)
CCR4 ([125I]CCL27 (HUMAN))
GRM5 (STX-107)
SCN5A (ACONITINE; A diterpenoid that is 20-ethyl-3alpha,13,15alpha-trihydroxy-1alpha,6alpha,16beta-trimethoxy-4-(methoxymethyl)aconitane-8,14alpha-diol having acetate and benzoate groups at the 8- and 14-positions respectively. (Chemical Entities of Biological Interest Ontology, CHEBI_2430))
HTR1D, HTR1B ([3H]GR 125,743)
SLC6A2 ([3H]NISOXETINE)
CD38 (HUMAX-IL15)
KIF11 (ARQ-621)
P2RY6 (MRS4841)
CHRM4, CHRM1 (KT 5720)
MGLL (JZL184)
IDO1 (INDOXIMOD PRODRUG NLG802)
TFPI (ARC-19499)
CTSF, CTSV, CTSB, CTSS, CTSL (VBY-825)
TLR9 (GNKG-168)
OXTR (L-371,257)
NPY5R (L-152,804)
GPR183 (7Β, 27-DIHYDROXYCHOLESTEROL)
CYP2C19, CYP1A2, CYP2D6, CYP3A4 (FIPEXIDE)
CCR7 ([125I]CCL21 (HUMAN))
SLC29A1, XK, SCN3A, CYP2D6 (LIDOFLAZINE)
CYP1A2, CYP2D6 (ISOXSUPRINE)
HIF1A, HPGD, CYP2C19, CYP1A2 (DIOXYBENZONE)
GABRA3, GABRA5, GABRA2, GABRA1 (MRK016)
XK, CYP2D6 (BUTACAINE)
TNKS2, TNKS, PARP2, PARP1 (COMPOUND 5 [TOMASSI ET AL., 2020])
GHRHR (JMR-132)
